GO term: regulation of telomere maintenance
Species: Schizosaccharomyces pombe
Database: Gene Ontology annotations
Description: Any process that modulates the frequency, rate or extent of a process that affects and monitors the activity of telomeric proteins and the length of telomeric DNA.
Identifier: GO:0032204
Parent terms: is a regulation of chromosome organization; is a regulation of DNA metabolic process
Regulates: regulates telomere maintenance
Child terms with annotated genes: positive regulation of telomere maintenance (7); regulation of telomere maintenance via semi-conservative replication (1); regulation of telomere maintenance via telomere lengthening (1)
Aspect: biological process
Evidence codes: NAS non-traceable author statement

Genes annotated directly (6):
- nse1 (Smc5-6 complex ubiquitin-protein ligase E3 subunit Nse1): involved in, NAS PMID:16478984
- nse2 (Smc5-6 complex non-SMC SUMO ligase subunit Nse2): involved in, NAS PMID:16478984
- nse3 (Smc5-6 complex non-SMC MAGE family subunit Nse3): involved in, NAS PMID:16478984
- nse4 (non-structural maintenance of chromosome element 4): involved in, NAS PMID:16478984
- smc5 (Smc5-6 complex SMC P-loop ATPase subunit Smc5): involved in, NAS PMID:16478984
- smc6 (Smc5-6 complex SMC P-loop ATPase subunit Smc6): involved in, NAS PMID:16478984

Complexes and other annotated entities (1):
- SMC5-SMC6 SUMO ligase complex: involved in, NAS PMID:16478984

Further genes annotated to more specific terms (7):
ccq1, pot1, poz1, rap1, ssu72, taz1, tpz1
